# Tnc

Organism: Mus musculus
Source: miEAA, NPInter mature

microRNAs (8):
mmu-miR-139-3p, mmu-miR-592-5p, mmu-miR-879-3p, mmu-miR-764-3p, mmu-miR-1933-3p, mmu-miR-708-3p, mmu-miR-191-3p, mmu-miR-1198-5p
